# Congenital hypoplasia of pancreas

Organism: Homo sapiens
Source: DisGeNET, all sources
Class: Congenital Abnormality

Score 0.1 to 0.3 (19):
HNF1B GATA6 PDX1 BLK CEL GCK HNF4A INS KCNJ11 NEUROD1 PAX4 STAT3 ABCC8 HNF1A KLF11 EIF2AK3 APPL1 RFX6 PTF1A

Score below 0.1, mostly text-mined (1):
HSP90B1

UMLS: C0266267
